optic lobe pioneer neuron
Drosophila melanogaster, Alliance of Genome Resources curated wild-type expression

Neuron located in the distal region of the optic lobe (Tix et al., 1989), which persists through development and pioneers Bolwig's nerve. In the developing optic lobe, at larval stage, this group of three neurons are fully differentiated before there is any detectable fiber growth in the rest of the optic lobe. Following this, other neuron projections from the optic lobe follow the same path as these pioneers and fasciculate to form Bolwig's nerve (Tix et al., 1989). They have their cell bodies located together on the ventrolateral side of the larval optic neuropil (Larderet et al., 2017).

Identifier: FBbt:00003703
Synonyms: OLP
Parent terms: is a supraesophageal ganglion neuron; is a pioneer neuron; is a larval efferent neuron

Genes expressed here (1):
- so (sine oculis): (embryonic stage 17, in situ reporter) PMID:18089014
